# utilization of carbon source: increased

Organism: Saccharomyces cerevisiae S288C
Source: Saccharomyces Genome Database phenotype annotations

The ability to utilize the specified compound as a carbon source.

Genes whose perturbation gives this phenotype (20):
- DEF1 (DNA damage-responsive RNA polymerase-degradation factor DEF1): null, systematic mutation set, Type III porcine gastric mucin (0.5%), increased growth on media containing mucin as carbon source PMID:34849793
- GRR1 (SCF ubiquitin ligase complex subunit GRR1): null, systematic mutation set, Type III porcine gastric mucin (0.5%), increased growth on media containing mucin as carbon source PMID:34849793
- GSH1 (glutamate--cysteine ligase): null, systematic mutation set, Type III porcine gastric mucin (0.5%), increased growth on media containing mucin as carbon source PMID:34849793
- LOA1 (lysophosphatidic acid acyltransferase LOA1): null, systematic mutation set, Type III porcine gastric mucin (0.5%), increased growth on media containing mucin as carbon source PMID:34849793
- LPD1 (dihydrolipoyl dehydrogenase): null, systematic mutation set, Type III porcine gastric mucin (0.5%), increased growth on media containing mucin as carbon source PMID:34849793
- MDM35 (Mdm35p): null, systematic mutation set, Type III porcine gastric mucin (0.5%), increased growth on media containing mucin as carbon source PMID:34849793
- MRS2 (Mrs2p): null, systematic mutation set, Type III porcine gastric mucin (0.5%), increased growth on media containing mucin as carbon source PMID:34849793
- MZM1 (Mzm1p): null, systematic mutation set, Type III porcine gastric mucin (0.5%), increased growth on media containing mucin as carbon source PMID:34849793
- PEX19 (Pex19p): null, systematic mutation set, Type III porcine gastric mucin (0.5%), increased growth on media containing mucin as carbon source PMID:34849793
- QCR9 (ubiquinol--cytochrome-c reductase subunit 9): null, systematic mutation set, Type III porcine gastric mucin (0.5%), increased growth on media containing mucin as carbon source PMID:34849793
- RAI1 (decapping nuclease): null, systematic mutation set, Type III porcine gastric mucin (0.5%), increased growth on media containing mucin as carbon source PMID:34849793
- RPL43A (60S ribosomal protein eL43 RPL43A): null, systematic mutation set, Type III porcine gastric mucin (0.5%), increased growth on media containing mucin as carbon source PMID:34849793
- SNF1 (AMP-activated serine/threonine-protein kinase catalytic subunit SNF1): null, systematic mutation set, Type III porcine gastric mucin (0.5%), increased growth on media containing mucin as carbon source PMID:34849793
- SOK1 (Sok1p): null, systematic mutation set, Type III porcine gastric mucin (0.5%), increased growth on media containing mucin as carbon source PMID:34849793
- STH1 (RSC chromatin remodeling complex ATPase subunit STH1): conditional, classical genetics, 2% galactose PMID:20110349
- VPS27 (ESCRT-0 subunit protein VPS27): null, systematic mutation set, Type III porcine gastric mucin (0.5%), increased growth on media containing mucin as carbon source PMID:34849793
- VPS3 (CORVET complex subunit VPS3): null, systematic mutation set, Type III porcine gastric mucin (0.5%), increased growth on media containing mucin as carbon source PMID:34849793
- VPS73 (putative sugar transporter): null, systematic mutation set, Type III porcine gastric mucin (0.5%), increased growth on media containing mucin as carbon source PMID:34849793
- YIM2 (Dubious open reading frame; unlikely to encode a functional protein, based on available experimental and comparative sequence data; not conserved in closely related Saccharomyces species; 5% of ORF overlaps the verified gene IMP1): null, systematic mutation set, Type III porcine gastric mucin (0.5%), increased growth on media containing mucin as carbon source PMID:34849793
- YPS7 (putative aspartic endopeptidase): null, systematic mutation set, Type III porcine gastric mucin (0.5%), increased growth on media containing mucin as carbon source PMID:34849793

Further genes annotated to more specific terms (13):
- AAC3 (ADP/ATP carrier protein AAC3)
- ADK1 (adenylate kinase ADK1)
- CYC8 (transcription regulator CYC8)
- GCN5 (histone acetyltransferase GCN5)
- GRE3 (trifunctional aldehyde reductase/xylose reductase/glucose 1-dehydrogenase (NADP(+)))
- HOG1 (mitogen-activated protein kinase HOG1)
- MPF1 (Mpf1p)
- PAD1 (phenylacrylic acid decarboxylase PAD1)
- PEX34 (Pex34p)
- SMT3 (SUMO family protein SMT3)
- SPT15 (TATA-binding protein)
- SWD3 (Swd3p)
- TUP1 (chromatin-silencing transcriptional regulator TUP1)

Child terms with annotated genes: utilization of carbon source: increased (lactate) (1); utilization of carbon source: increased (mannitol) (2); utilization of carbon source: increased (maltose) (2); utilization of carbon source: increased (xylose) (3); utilization of carbon source: increased (glucose) (3); utilization of carbon source: increased (mannose) (1); utilization of carbon source: increased (oleic acid) (1)
